Phenotype: decreased mast cell number
Species: Mus musculus
Database: Mouse Genome Informatics, Mammalian Phenotype annotations of single-gene genotypes
Description: fewer than expected number of the cells that are found in almost all tissues, containing numerous basophilic granules and capable of releasing large amounts of histamine and heparin upon activation
Identifier: MP:0000336
Synonyms: reduced mast cell number
Parent terms: is a decreased granulocyte number; is a abnormal mast cell number
Child terms with annotated genes: absent mast cells (1)

Genes whose perturbation gives this phenotype (16):
- C3 (complement component 3): C3<tm1Crr>/C3<tm1Crr> PMID:9367154
- Ccr1 (C-C motif chemokine receptor 1): Ccr1<tm1Gao>/Ccr1<tm1Gao> PMID:15517609
- Cd44 (CD44 antigen): Cd44<tm1Hbg>/Cd44<tm1Hbg> PMID:19204665
- Gab2 (growth factor receptor bound protein 2-associated protein 2): Gab2<tm1Thir>/Gab2<tm1Thir> PMID:11861309; Gab2<tm1Hhg>/Gab2<tm1Hhg> PMID:11449275; Gab2<tm3.1Thir>/Gab2<tm3.1Thir> PMID:21653832; 1 more
- Hdc (histidine decarboxylase): Hdc<tm1Nagy>/Hdc<tm1Nagy> PMID:11478947
- Itgb7 (integrin beta 7): Itgb7<tm1Cgn>/Itgb7<tm1Cgn> PMID:10898502
- Kit (Kit proto-oncogene receptor tyrosine kinase): Kit<tm1Bsm>/Kit<tm1Bsm> PMID:10716931; Kit<W-sh>/Kit<W-sh> PMID:19124833; Kit<tm3Ber>/Kit<tm3Ber> PMID:15067126; 18 more
- Kitl (kit ligand): Kitl<Sl>/Kitl<Sl-d> PMID:367470; Kitl<Sl-d>/Kitl<+> PMID:367470; Kitl<Sl>/Kitl<+> PMID:367470; 2 more
- Map3k14 (mitogen-activated protein kinase kinase kinase 14): Map3k14<aly>/Map3k14<aly> PMID:16640660
- Mitf (melanogenesis associated transcription factor): Mitf<Mi>/Mitf<Mi> PMID:6127714
- Ndst2 (N-deacetylase/N-sulfotransferase (heparan glucosaminyl) 2): Ndst2<tm1Lkj>/Ndst2<tm1Lkj> PMID:10466727
- Nfatc2ip (nuclear factor of activated T cells, cytoplasmic, calcineurin dependent 2 interacting protein): Nfatc2ip<tm1.1Glm>/Nfatc2ip<tm1.1Glm> PMID:20133688
- Sele (selectin, endothelial cell): Sele<tm2Hyn>/Sele<tm2Hyn> PMID:17456770
- Selp (selectin, platelet): Selp<tm1Bay>/Selp<tm1Bay> PMID:17456770
- Srgn (serglycin): Srgn<tm1Mabr>/Srgn<tm1Mabr> PMID:15231821
- Stat5a (signal transducer and activator of transcription 5A): Stat5a<tm1Mam>/Stat5a<tm1Mam> PMID:15947484

Further genes annotated to more specific terms (1):
Cpa3
